Organism: Mus musculus
Source: CellMarker 2.0
Tissue: Muscle
Condition: normal

Marker genes (2):
- Tnmd (tenomodulin): experiment (PMID 35439171)
- Fmod (fibromodulin): experiment (PMID 35439171)

Cell type: Tenocyte, Muscle
Cell Ontology: CL:0000388
Papers: An estrogen-sensitive fibroblast population drives abdominal muscle fibrosis in an inguinal hernia mouse model. JCI insight 2022 (PMID 35439171)
